Organism: Homo sapiens
Source: Orphanet rare diseases and associated genes

Associated genes (3):
- CSTB (cystatin B): disease-causing germline mutation(s), PMID:9012407 PMID:20301321
- SCARB2 (scavenger receptor class B member 2): disease-causing germline mutation(s), PMID:19847901
- PRICKLE1 (prickle planar cell polarity protein 1): disease-causing germline mutation(s), PMID:18976727

Disease: Progressive myoclonic epilepsy type 1
A rare progressive myoclonic epilepsy (PME) disorder characterized by action- and stimulus-sensitive myoclonus, and tonic-clonic seizures with ataxia, but with only a mild cognitive decline over time.
Identifier: ORPHA:308
Parent terms: is a Progressive myoclonic epilepsy; is a Rare syndromic intellectual disability without multiple congenital anomalies/dysmorphic syndrome
